Gene list: ABC1
Species: Homo sapiens
Database: Harmonizome dataset DepMap CRISPR Gene Dependency
Description: Lung Adenocarcinoma cell line (Cancer Dependency Map)
Link: https://depmap.org/portal/cell_line/ACH-000528
Set type: cell line
Association: gene-cell line associations by sensitivity of cell line to gene knockdown
Measurement: relative cell proliferation

Genes (228):
PLEKHG4B, CHML, LRRC14B, LHFPL7, CCDC127, GLCCI1, CUL4B, JDP2, AHRR, TPPP, CLEC16A, PIAS4, ARMC12, PATJ, DUSP10, GDI2, KCNH7, OSR2, RAB2A, CRB3, DNAAF9, DERL3, MAD1L1, ZBTB7B, NBN,
DNAJC21, MYCN, SLC9A3, CHP1, PRKCI, ZNF615, ATF7IP, HORMAD2, INPP5K, CDH1, BECN1, AVP, WBP4, GRHL3, COQ8B, OSBPL9, CYP21A2, TEAD3, SLK, SOX2, COG5, ATRX, RBM27, MON2, YIPF5,
CCNF, ZNF780A, GNL1, HDAC8, PIGL, ZFAT, SGTA, TMEM239, PRR12, ZW10, FAM177B, GAL3ST1, SCO2, EIPR1, MTMR3, TP53BP1, PARD6B, CENPQ, DCAF15, PARD3, FANCG, COA4, GPATCH8, DOCK5, PDCD6,
TMEM70, BRIP1, TDP2, TCP11, RAD51B, CBLL1, FOXA1, VSX2, MPRIP, NSRP1, RSPO4, IKZF2, UBE2T, VGLL1, TRIM54, RFWD3, GNRH2, TNRC6B, LRRC74A, RBM33, DCLRE1C, DIDO1, NDUFB2, CEP72, MTO1,
DOLPP1, EXOC4, GSTT2B, PHOSPHO1, PTAR1, RBM15, IER3IP1, VIPAS39, ZNF613, FANCF, NDUFV2, FANCL, SPPL3, NDUFA10, CEP43, GLMN, CCDC144A, CTNNA1, RAB1A, TFG, GOLGA2, PDLIM7, GTF3C6, COG7, UBB,
RABL3, EIF2AK4, FANCI, ECSIT, GATC, INTS13, CDCA2, LCE3C, COX18, PALB2, FANCA, CEP85, CABP7, XPR1, MRPL22, SH3BGRL3, NDUFA1, OXT, MFSD6L, PCYOX1, CBX3, C3orf38, RIF1, SHLD2, YME1L1,
UVRAG, PDSS1, NDUFC1, ATP5MJ, TLX3, FANCD2, RCVRN, C6orf15, NDUFB11, PTK2B, CDIN1, CENPP, GOT2, FANCC, TMEM54, FNDC3B, JTB, BRCA2, BRCA1, MTA2, CSDE1, ALDH6A1, PIGU, EZR, DSCC1,
FASTKD5, KRT79, TEDC2, ZFPL1, SANBR, STRIP1, RBM18, TP53BP2, HSPA12B, RAI1, ATP5PO, CCP110, FASTKD4, CEP350, CEP295, RMND1, TMEM242, VPS53, KDM1A, ZNF836, NARS2, YAP1, TRNAU1AP, IGF1R, TEDC1,
DPM2, COG4, MESD, C19orf25, EMC6, TRAPPC2L, NHSL3, SLC25A28, CSRNP2, ZP1, TRAF2, CIP2A, TRUB2, GSC2, NDUFV1, TMEM167A, PPT2, EMID1, REV3L, PEMT, CAMLG, DPM3, STXBP2, STXBP3, MRPL44,
GATB, COX4I1, MTRF1L
